# glucose uniporter activity (GO:0015304)

Organism: Mus musculus
Source: miEAA, GO Annotations indirect mature

microRNAs (13):
mmu-miR-339-5p mmu-miR-298-5p mmu-miR-876-5p mmu-miR-665-3p mmu-miR-29a-3p mmu-miR-706 mmu-miR-804 mmu-miR-709 mmu-miR-10a-5p mmu-miR-3089-5p mmu-miR-327 mmu-miR-1195 mmu-miR-10b-5p
